Gene set: cul1
Species: Homo sapiens
Database: Harmonizome dataset GeneRIF Biological Term Annotations
Description: cullin 1.  (NCBI Entrez Gene Database, 8454)
Set type: biological term
Association: gene-biological term associations from literature-supported statements describing functions of genes
Measurement: association by literature curation

Genes (18):
- BAP1 (BRCA1 associated deubiquitinase 1)
- BTRC (beta-transducin repeat containing E3 ubiquitin protein ligase)
- CAND1 (cullin associated and neddylation dissociated 1)
- CDKN1B (cyclin dependent kinase inhibitor 1B)
- CDKN2A (cyclin dependent kinase inhibitor 2A)
- CUL1 (cullin 1)
- CUL3 (cullin 3)
- EZH2 (enhancer of zeste 2 polycomb repressive complex 2 subunit)
- FBXO25 (F-box protein 25)
- FLNC (filamin C)
- NEDD8 (NEDD8 ubiquitin like modifier)
- NF2 (NF2, moesin-ezrin-radixin like (MERLIN) tumor suppressor)
- PLK4 (polo like kinase 4)
- PSMD9 (proteasome 26S subunit, non-ATPase 9)
- RBX1 (ring-box 1)
- SKP1 (S-phase kinase associated protein 1)
- SKP2 (S-phase kinase associated protein 2)
- UBC (ubiquitin C)
